# Glycine, serine and threonine metabolism

Organism: Homo sapiens
Source: miEAA, KEGG mature

microRNAs (537):
hsa-let-7a-5p, hsa-let-7b-5p, hsa-let-7c-3p, hsa-let-7c-5p, hsa-let-7d-5p, hsa-let-7e-5p, hsa-let-7f-5p, hsa-let-7g-5p, hsa-let-7i-5p, hsa-miR-1-3p, hsa-miR-101-3p, hsa-miR-106b-3p, hsa-miR-107, hsa-miR-10a-5p, hsa-miR-10b-5p, hsa-miR-1178-5p, hsa-miR-1180-3p, hsa-miR-1202, hsa-miR-1207-5p, hsa-miR-1208, hsa-miR-122-3p, hsa-miR-122-5p, hsa-miR-1224-3p, hsa-miR-1227-3p, hsa-miR-1229-3p,
hsa-miR-1233-5p, hsa-miR-1234-3p, hsa-miR-124-3p, hsa-miR-124-5p, hsa-miR-1245b-3p, hsa-miR-1251-3p, hsa-miR-125b-5p, hsa-miR-126-5p, hsa-miR-1260a, hsa-miR-1260b, hsa-miR-1264, hsa-miR-1271-3p, hsa-miR-1273h-5p, hsa-miR-1277-5p, hsa-miR-128-3p, hsa-miR-1282, hsa-miR-1288-5p, hsa-miR-129-5p, hsa-miR-1290, hsa-miR-1292-3p, hsa-miR-1297, hsa-miR-1303, hsa-miR-1304-3p, hsa-miR-1304-5p, hsa-miR-132-3p,
hsa-miR-1321, hsa-miR-134-3p, hsa-miR-1343-3p, hsa-miR-1343-5p, hsa-miR-139-5p, hsa-miR-140-3p, hsa-miR-141-3p, hsa-miR-143-5p, hsa-miR-144-3p, hsa-miR-145-5p, hsa-miR-1468-3p, hsa-miR-148b-3p, hsa-miR-149-3p, hsa-miR-149-5p, hsa-miR-155-5p, hsa-miR-1587, hsa-miR-15a-5p, hsa-miR-15b-5p, hsa-miR-16-2-3p, hsa-miR-16-5p, hsa-miR-17-5p, hsa-miR-181a-5p, hsa-miR-181d-5p, hsa-miR-1827, hsa-miR-186-5p,
hsa-miR-18a-5p, hsa-miR-18b-5p, hsa-miR-190a-5p, hsa-miR-190b-5p, hsa-miR-1910-3p, hsa-miR-1914-3p, hsa-miR-192-5p, hsa-miR-193a-5p, hsa-miR-193b-3p, hsa-miR-195-3p, hsa-miR-195-5p, hsa-miR-196a-5p, hsa-miR-197-3p, hsa-miR-1976, hsa-miR-200a-3p, hsa-miR-203a-3p, hsa-miR-203a-5p, hsa-miR-205-5p, hsa-miR-20b-3p, hsa-miR-2114-5p, hsa-miR-2115-5p, hsa-miR-214-3p, hsa-miR-214-5p, hsa-miR-215-5p, hsa-miR-218-5p,
hsa-miR-219a-5p, hsa-miR-22-3p, hsa-miR-224-3p, hsa-miR-2467-3p, hsa-miR-25-3p, hsa-miR-2682-3p, hsa-miR-26a-5p, hsa-miR-26b-5p, hsa-miR-2861, hsa-miR-296-3p, hsa-miR-297, hsa-miR-302a-5p, hsa-miR-30b-3p, hsa-miR-30c-1-3p, hsa-miR-30c-2-3p, hsa-miR-3122, hsa-miR-3126-5p, hsa-miR-3127-3p, hsa-miR-3135b, hsa-miR-3136-3p, hsa-miR-3144-5p, hsa-miR-3145-5p, hsa-miR-3147, hsa-miR-3148, hsa-miR-3150a-3p,
hsa-miR-3152-5p, hsa-miR-3153, hsa-miR-3162-5p, hsa-miR-3163, hsa-miR-3167, hsa-miR-3174, hsa-miR-3175, hsa-miR-3177-5p, hsa-miR-3184-3p, hsa-miR-3184-5p, hsa-miR-3190-5p, hsa-miR-3191-3p, hsa-miR-32-5p, hsa-miR-3200-3p, hsa-miR-323b-3p, hsa-miR-324-5p, hsa-miR-331-3p, hsa-miR-335-3p, hsa-miR-335-5p, hsa-miR-339-5p, hsa-miR-33a-5p, hsa-miR-33b-5p, hsa-miR-340-3p, hsa-miR-340-5p, hsa-miR-342-3p,
hsa-miR-34a-5p, hsa-miR-34b-3p, hsa-miR-34c-5p, hsa-miR-3606-5p, hsa-miR-361-3p, hsa-miR-3612, hsa-miR-3613-3p, hsa-miR-3614-5p, hsa-miR-3618, hsa-miR-3619-5p, hsa-miR-3620-5p, hsa-miR-3622a-3p, hsa-miR-3622b-3p, hsa-miR-363-3p, hsa-miR-3646, hsa-miR-3652, hsa-miR-3658, hsa-miR-3662, hsa-miR-3665, hsa-miR-367-3p, hsa-miR-3672, hsa-miR-3675-3p, hsa-miR-3677-5p, hsa-miR-3688-3p, hsa-miR-3689a-3p,
hsa-miR-3689b-3p, hsa-miR-3689c, hsa-miR-3689d, hsa-miR-3691-3p, hsa-miR-371a-5p, hsa-miR-371b-5p, hsa-miR-372-5p, hsa-miR-373-5p, hsa-miR-377-3p, hsa-miR-377-5p, hsa-miR-3907, hsa-miR-3913-5p, hsa-miR-3925-3p, hsa-miR-3926, hsa-miR-3927-3p, hsa-miR-3929, hsa-miR-3934-3p, hsa-miR-3944-5p, hsa-miR-3972, hsa-miR-3978, hsa-miR-421, hsa-miR-423-3p, hsa-miR-423-5p, hsa-miR-424-5p, hsa-miR-4257,
hsa-miR-4263, hsa-miR-4265, hsa-miR-4267, hsa-miR-4268, hsa-miR-4269, hsa-miR-4270, hsa-miR-4271, hsa-miR-4278, hsa-miR-4279, hsa-miR-4282, hsa-miR-4296, hsa-miR-4302, hsa-miR-4322, hsa-miR-4330, hsa-miR-4421, hsa-miR-4426, hsa-miR-4428, hsa-miR-4430, hsa-miR-4433a-3p, hsa-miR-4433a-5p, hsa-miR-4441, hsa-miR-4444, hsa-miR-4445-5p, hsa-miR-4448, hsa-miR-4453,
hsa-miR-4458, hsa-miR-4460, hsa-miR-4465, hsa-miR-4470, hsa-miR-4477a, hsa-miR-4478, hsa-miR-4480, hsa-miR-4492, hsa-miR-4498, hsa-miR-449a, hsa-miR-449b-5p, hsa-miR-4500, hsa-miR-4504, hsa-miR-450a-1-3p, hsa-miR-4514, hsa-miR-4519, hsa-miR-4524a-5p, hsa-miR-4524b-5p, hsa-miR-4530, hsa-miR-4533, hsa-miR-4537, hsa-miR-4538, hsa-miR-455-3p, hsa-miR-4639-5p, hsa-miR-4641,
hsa-miR-4645-3p, hsa-miR-4645-5p, hsa-miR-4647, hsa-miR-4649-3p, hsa-miR-4652-5p, hsa-miR-4656, hsa-miR-4662a-3p, hsa-miR-4662b, hsa-miR-4667-5p, hsa-miR-4668-5p, hsa-miR-4673, hsa-miR-4674, hsa-miR-4675, hsa-miR-4684-5p, hsa-miR-4688, hsa-miR-4692, hsa-miR-4695-5p, hsa-miR-4697-3p, hsa-miR-4699-5p, hsa-miR-4700-5p, hsa-miR-4713-5p, hsa-miR-4716-3p, hsa-miR-4722-3p, hsa-miR-4722-5p, hsa-miR-4725-3p,
hsa-miR-4726-3p, hsa-miR-4727-3p, hsa-miR-4728-5p, hsa-miR-4729, hsa-miR-4735-3p, hsa-miR-4739, hsa-miR-4741, hsa-miR-4742-5p, hsa-miR-4747-5p, hsa-miR-4755-3p, hsa-miR-4756-5p, hsa-miR-4763-3p, hsa-miR-4763-5p, hsa-miR-4768-3p, hsa-miR-4768-5p, hsa-miR-4774-3p, hsa-miR-4775, hsa-miR-4778-5p, hsa-miR-4782-3p, hsa-miR-4786-3p, hsa-miR-4786-5p, hsa-miR-4790-3p, hsa-miR-4795-3p, hsa-miR-483-3p, hsa-miR-483-5p,
hsa-miR-484, hsa-miR-485-5p, hsa-miR-486-3p, hsa-miR-496, hsa-miR-497-5p, hsa-miR-499a-3p, hsa-miR-499b-3p, hsa-miR-5000-5p, hsa-miR-5001-5p, hsa-miR-5004-3p, hsa-miR-5006-5p, hsa-miR-500a-5p, hsa-miR-500b-3p, hsa-miR-5010-3p, hsa-miR-503-5p, hsa-miR-504-3p, hsa-miR-504-5p, hsa-miR-508-3p, hsa-miR-508-5p, hsa-miR-5088-3p, hsa-miR-5093, hsa-miR-510-3p, hsa-miR-513b-5p, hsa-miR-515-5p, hsa-miR-516a-3p,
hsa-miR-516b-3p, hsa-miR-5186, hsa-miR-518e-3p, hsa-miR-5192, hsa-miR-5194, hsa-miR-5195-3p, hsa-miR-5196-5p, hsa-miR-519e-5p, hsa-miR-522-3p, hsa-miR-541-5p, hsa-miR-542-3p, hsa-miR-545-3p, hsa-miR-548a-3p, hsa-miR-548ac, hsa-miR-548ae-3p, hsa-miR-548ah-3p, hsa-miR-548aj-3p, hsa-miR-548am-3p, hsa-miR-548an, hsa-miR-548aq-3p, hsa-miR-548ar-3p, hsa-miR-548as-3p, hsa-miR-548az-3p, hsa-miR-548bb-3p, hsa-miR-548c-3p,
hsa-miR-548d-3p, hsa-miR-548e-3p, hsa-miR-548e-5p, hsa-miR-548f-3p, hsa-miR-548g-3p, hsa-miR-548h-3p, hsa-miR-548j-3p, hsa-miR-548n, hsa-miR-548s, hsa-miR-548x-3p, hsa-miR-548z, hsa-miR-550a-3-5p, hsa-miR-550a-5p, hsa-miR-550b-2-5p, hsa-miR-550b-3p, hsa-miR-554, hsa-miR-556-3p, hsa-miR-5571-5p, hsa-miR-5580-3p, hsa-miR-5585-3p, hsa-miR-5588-3p, hsa-miR-5589-3p, hsa-miR-562, hsa-miR-567, hsa-miR-5683,
hsa-miR-5692a, hsa-miR-5696, hsa-miR-5698, hsa-miR-5699-3p, hsa-miR-576-3p, hsa-miR-579-3p, hsa-miR-580-5p, hsa-miR-582-5p, hsa-miR-589-5p, hsa-miR-590-3p, hsa-miR-606, hsa-miR-6086, hsa-miR-6089, hsa-miR-6124, hsa-miR-6134, hsa-miR-615-3p, hsa-miR-616-5p, hsa-miR-625-5p, hsa-miR-627-5p, hsa-miR-628-5p, hsa-miR-629-3p, hsa-miR-634, hsa-miR-636, hsa-miR-642b-5p, hsa-miR-646,
hsa-miR-6499-3p, hsa-miR-650, hsa-miR-6500-3p, hsa-miR-6504-3p, hsa-miR-6508-5p, hsa-miR-6510-5p, hsa-miR-6511a-5p, hsa-miR-6512-3p, hsa-miR-6513-5p, hsa-miR-6514-3p, hsa-miR-6516-5p, hsa-miR-652-3p, hsa-miR-655-5p, hsa-miR-657, hsa-miR-664b-3p, hsa-miR-665, hsa-miR-671-5p, hsa-miR-6715b-5p, hsa-miR-6720-5p, hsa-miR-6721-5p, hsa-miR-6727-3p, hsa-miR-6732-3p, hsa-miR-6732-5p, hsa-miR-6733-3p, hsa-miR-6733-5p,
hsa-miR-6734-5p, hsa-miR-6735-3p, hsa-miR-6736-3p, hsa-miR-6738-5p, hsa-miR-6739-5p, hsa-miR-6742-3p, hsa-miR-6743-5p, hsa-miR-6746-5p, hsa-miR-6754-5p, hsa-miR-6756-3p, hsa-miR-6757-3p, hsa-miR-6760-3p, hsa-miR-6760-5p, hsa-miR-6763-5p, hsa-miR-6765-3p, hsa-miR-6766-3p, hsa-miR-6771-3p, hsa-miR-6771-5p, hsa-miR-6772-3p, hsa-miR-6778-3p, hsa-miR-6778-5p, hsa-miR-6779-5p, hsa-miR-6780a-5p, hsa-miR-6780b-5p, hsa-miR-6781-3p,
hsa-miR-6783-3p, hsa-miR-6783-5p, hsa-miR-6785-5p, hsa-miR-6788-5p, hsa-miR-6792-5p, hsa-miR-6794-5p, hsa-miR-6799-5p, hsa-miR-6800-5p, hsa-miR-6801-5p, hsa-miR-6804-5p, hsa-miR-6805-5p, hsa-miR-6808-5p, hsa-miR-6809-3p, hsa-miR-6810-5p, hsa-miR-6811-3p, hsa-miR-6823-5p, hsa-miR-6825-5p, hsa-miR-6829-5p, hsa-miR-6830-3p, hsa-miR-6831-5p, hsa-miR-6832-3p, hsa-miR-6833-3p, hsa-miR-6836-3p, hsa-miR-6838-5p, hsa-miR-6840-3p,
hsa-miR-6845-3p, hsa-miR-6847-5p, hsa-miR-6849-3p, hsa-miR-6851-5p, hsa-miR-6852-5p, hsa-miR-6864-3p, hsa-miR-6867-3p, hsa-miR-6867-5p, hsa-miR-6873-3p, hsa-miR-6873-5p, hsa-miR-6875-5p, hsa-miR-6880-5p, hsa-miR-6883-5p, hsa-miR-6884-5p, hsa-miR-6888-5p, hsa-miR-6893-5p, hsa-miR-7-5p, hsa-miR-708-3p, hsa-miR-7106-5p, hsa-miR-7107-5p, hsa-miR-7112-5p, hsa-miR-7114-5p, hsa-miR-7155-3p, hsa-miR-7160-5p, hsa-miR-7162-5p,
hsa-miR-759, hsa-miR-761, hsa-miR-762, hsa-miR-765, hsa-miR-766-3p, hsa-miR-766-5p, hsa-miR-769-5p, hsa-miR-7845-5p, hsa-miR-7847-3p, hsa-miR-7854-3p, hsa-miR-7856-5p, hsa-miR-7977, hsa-miR-8055, hsa-miR-8067, hsa-miR-8069, hsa-miR-8076, hsa-miR-8081, hsa-miR-8089, hsa-miR-873-5p, hsa-miR-876-5p, hsa-miR-887-5p, hsa-miR-921, hsa-miR-924, hsa-miR-92a-3p, hsa-miR-92b-3p,
hsa-miR-93-3p, hsa-miR-93-5p, hsa-miR-934, hsa-miR-937-5p, hsa-miR-939-3p, hsa-miR-939-5p, hsa-miR-940, hsa-miR-942-3p, hsa-miR-944, hsa-miR-96-5p, hsa-miR-98-5p, hsa-miR-99a-5p
